Organism: Xenopus laevis
Source: Gene Ontology annotations
Aspect: biological process
Evidence codes: IEA electronic annotation; ISS sequence or structural similarity

Genes annotated directly (5):
- pabpn1.L (poly(A) binding protein, nuclear 1 L homeolog): acts upstream of or within, ISS
- pabpn1.S (poly(A) binding protein, nuclear 1 S homeolog): acts upstream of or within, ISS
- plaa.S (phospholipase A2-activating protein S homeolog): acts upstream of or within, ISS
- shpk.L (sedoheptulokinase L homeolog): acts upstream of or within, IEA
- shpk.S (sedoheptulokinase S homeolog): acts upstream of or within, IEA

Further genes annotated to more specific terms (2):
- acod1.L (aconitate decarboxylase 1 L homeolog)
- acod1lb.L (aconitate decarboxylase 1 like gene b L homeolog)

GO term: cellular response to lipopolysaccharide
Any process that results in a change in state or activity of a cell (in terms of movement, secretion, enzyme production, gene expression, etc.) as a result of a lipopolysaccharide stimulus; lipopolysaccharide is a major component of the cell wall of gram-negative bacteria.
Identifier: GO:0071222
Synonyms: cellular response to LPS
Parent terms: is a response to lipopolysaccharide; is a cellular response to molecule of bacterial origin; is a cellular response to lipid; is a cellular response to oxygen-containing compound
Child terms with annotated genes: tolerance induction to lipopolysaccharide (2)
